# positive regulation of interleukin-13 production (GO:0032736)

Organism: Homo sapiens
Source: miEAA, GO Annotations indirect mature

microRNAs (124):
- hsa-miR-1-3p
- hsa-miR-10a-5p
- hsa-miR-10b-5p
- hsa-miR-1199-5p
- hsa-miR-122-5p
- hsa-miR-1225-3p
- hsa-miR-1233-3p
- hsa-miR-1233-5p
- hsa-miR-124-3p
- hsa-miR-1249-5p
- hsa-miR-125a-3p
- hsa-miR-125a-5p
- hsa-miR-125b-5p
- hsa-miR-1266-5p
- hsa-miR-1273h-5p
- hsa-miR-130a-3p
- hsa-miR-132-3p
- hsa-miR-1321
- hsa-miR-1324
- hsa-miR-138-5p
- hsa-miR-143-5p
- hsa-miR-149-5p
- hsa-miR-15a-5p
- hsa-miR-15b-5p
- hsa-miR-16-5p
- hsa-miR-194-3p
- hsa-miR-195-5p
- hsa-miR-197-3p
- hsa-miR-200c-3p
- hsa-miR-211-3p
- hsa-miR-218-5p
- hsa-miR-22-3p
- hsa-miR-24-3p
- hsa-miR-25-5p
- hsa-miR-26a-5p
- hsa-miR-26b-5p
- hsa-miR-27a-3p
- hsa-miR-296-3p
- hsa-miR-299-5p
- hsa-miR-29b-3p
- hsa-miR-30b-3p
- hsa-miR-3135b
- hsa-miR-3182
- hsa-miR-320c
- hsa-miR-329-3p
- hsa-miR-331-5p
- hsa-miR-335-5p
- hsa-miR-339-5p
- hsa-miR-340-5p
- hsa-miR-346
- hsa-miR-362-3p
- hsa-miR-3620-3p
- hsa-miR-3652
- hsa-miR-3689a-3p
- hsa-miR-3689b-3p
- hsa-miR-3689c
- hsa-miR-3714
- hsa-miR-3925-3p
- hsa-miR-3941
- hsa-miR-3943
- hsa-miR-4270
- hsa-miR-4271
- hsa-miR-429
- hsa-miR-4303
- hsa-miR-4313
- hsa-miR-4319
- hsa-miR-4323
- hsa-miR-4430
- hsa-miR-4441
- hsa-miR-4493
- hsa-miR-4503
- hsa-miR-4510
- hsa-miR-4518
- hsa-miR-455-3p
- hsa-miR-4678
- hsa-miR-4682
- hsa-miR-4725-3p
- hsa-miR-4739
- hsa-miR-4747-5p
- hsa-miR-4756-5p
- hsa-miR-497-3p
- hsa-miR-500b-3p
- hsa-miR-503-3p
- hsa-miR-504-3p
- hsa-miR-515-5p
- hsa-miR-5196-5p
- hsa-miR-519e-5p
- hsa-miR-5582-5p
- hsa-miR-5699-5p
- hsa-miR-574-3p
- hsa-miR-603
- hsa-miR-605-3p
- hsa-miR-6126
- hsa-miR-6127
- hsa-miR-6129
- hsa-miR-6130
- hsa-miR-6133
- hsa-miR-615-3p
- hsa-miR-652-5p
- hsa-miR-6732-3p
- hsa-miR-6751-3p
- hsa-miR-6754-5p
- hsa-miR-6769a-3p
- hsa-miR-6770-5p
- hsa-miR-6773-3p
- hsa-miR-6778-5p
- hsa-miR-6779-5p
- hsa-miR-6780a-5p
- hsa-miR-6780b-5p
- hsa-miR-6783-5p
- hsa-miR-6792-5p
- hsa-miR-6793-3p
- hsa-miR-6797-5p
- hsa-miR-6799-5p
- hsa-miR-6808-5p
- hsa-miR-6847-3p
- hsa-miR-6869-5p
- hsa-miR-6879-3p
- hsa-miR-6893-5p
- hsa-miR-7106-5p
- hsa-miR-766-3p
- hsa-miR-8485
- hsa-miR-92a-3p
- hsa-miR-940
